Organism: Rattus norvegicus
Source: Rat Genome Database, Mammalian Phenotype annotations

Genes whose perturbation gives this phenotype (1):
- Prkdc (protein kinase, DNA-activated, catalytic subunit): PMID:30485360

Further genes annotated to more specific terms (4):
Cryba1, Ednrb, Il1rl2, Snca

Phenotype: decreased cell death
decreased occurrence of the cessation of function at the cellular level
Identifier: MP:0012555
Synonyms: increased cell viability; reduced cell death
Parent terms: is a abnormal cell death
Child terms with annotated genes: decreased apoptosis (4)
